microRNA: rno-miR-344a-5p
Species: Rattus norvegicus
Database: miRDB v6.0
Method: targets predicted by MirTarget, scored from 50 to 100; a score above 80 is most likely real

Predicted targets, score 80 to 90 (25):
Jpt1 Ovca2 Snx17 Mycbp2 Mcfd2 Mtf2 Bin3 Slc20a2 Lrrc20 Prkab2 Cdc5l Gabpa Tnr Mgat5 Prima1 Slc5a9 Rpa2 Dgkg Heyl Sorbs2 Rnf14 Lrrc63 Gnpda1 Adcyap1r1 Anapc15

Predicted targets, score 90 to 100 (4):
Disp2 Hivep2 Ifit3 Raf1

Transcript models since retired from RefSeq, score 80 or more (1):
NM_001108213
